# GOBP_INCLUSION_BODY_ASSEMBLY

Organism: Mus musculus
Source: MSigDB 2026.2.Mm, GO biological process

inclusion body assembly

Members (36):
Dyrk1a, Psmc6, Hspa2, Dnaja4, Cdc34b, Bag5, Hspa1a, Pmp22, Hap1, Sncaip, Trim37, Hsf1, Cdc34, Dlgap1, Map2, Ubd, Dnajb6, Mfsd8, Dnajb2, Apoe, Sacs, Hsp90aa1, Vcp, Dnajb8, Hspa1b,
Epg5, Psap, Psmc5, Nox1, Prkn, Mark2, Ifnb1, Clu, Hdac6, Dnajb1, Sorl1

Exact source: GO:0070841
